microRNA set: cell activation
Species: Mus musculus
Database: miEAA, miRPathDB GO Biological process mature

microRNAs (5):
mmu-miR-378a-3p, mmu-miR-1948-3p, mmu-miR-344-3p, mmu-miR-344c-3p, mmu-miR-1843a-3p
